Gene list: RNA SEQ PSY
Species: Homo sapiens
Database: Enrichr library Enrichr Users Contributed Lists 2020
Set type: gene lists contributed by users
Resource: https://maayanlab.cloud/Enrichr

Genes (34):
- ADH7 (alcohol dehydrogenase 7 (class IV), mu or sigma polypeptide)
- AXIN1 (axin 1)
- C4A (complement C4A (Chido/Rodgers blood group))
- C4B (complement C4B (Chido/Rodgers blood group))
- C4B_2 (complement component 4B (Chido/Rodgers blood group), copy 2)
- CALCR (calcitonin receptor)
- CCDC122 (coiled-coil domain containing 122)
- CREB3L1 (cAMP responsive element binding protein 3 like 1)
- DDR1 (discoidin domain receptor tyrosine kinase 1)
- ENTPD3 (ectonucleoside triphosphate diphosphohydrolase 3)
- GUCA1A (guanylate cyclase activator 1A)
- GUCA1ANB-GUCA1A (GUCA1ANB-GUCA1A readthrough)
- HPGD (15-hydroxyprostaglandin dehydrogenase)
- LCN2 (lipocalin 2)
- LIPI (lipase I)
- LTF (lactotransferrin)
- LYRM7 (LYR motif containing 7)
- MATN1 (matrilin 1)
- MDFI (MyoD family inhibitor)
- PANX3 (pannexin 3)
- PCDHB10 (protocadherin beta 10)
- PCDHB13 (protocadherin beta 13)
- PCDHB8 (protocadherin beta 8)
- PCDHB9 (protocadherin beta 9)
- PTH1R (parathyroid hormone 1 receptor)
- RAB11FIP4 (RAB11 family interacting protein 4)
- RPP21 (ribonuclease P subunit p21)
- S100A9 (S100 calcium binding protein A9)
- SLC13A5 (solute carrier family 13 member 5)
- SLC25A31 (solute carrier family 25 member 31)
- SLC30A2 (solute carrier family 30 member 2)
- SLC7A7 (solute carrier family 7 member 7)
- SYT6 (synaptotagmin 6)
- VAMP2 (vesicle associated membrane protein 2)
